Relations of Homo sapiens FYTTD1 in MSigDB transcription factor motif sets, through Pathway Commons

FYTTD1 has its expression controlled by ATF4; NRF1; STAT4; STAT5A.